# E2F7 (E2F transcription factor 7)

Organism: Homo sapiens
Source: ChEA3 tissue library, retina
Content: genes co-expressed with the factor in samples of this tissue

Co-expressed genes (300):
CKAP2L FOXM1 CIT TROAP GINS4 HJURP BUB1 GTSE1 NCAPD2 CDCA8 MELK RACGAP1 RECQL SKA3 TACC3 KIF23 BMAL2 CDCA2 ERCC6L IQGAP3 ECT2 RUMY2 CORO1C MTFR2 CEP55
DLGAP5 SPANXB1 RPSAP52 NCAPH POC1A CDK2 TPX2 ASB1 PRR11 UBE2C CENPI MME GLRX3 DDIAS NCAPG2 KMT5A STEAP1B CENPA UGCG RAD54L PLEKHN1 APOBEC3B DEPDC1 ANLN AURKB
BUB3 CDCA5 PLK1 KIF4A CDKN3 ZWINT CENPW AURKA CPOX DTYMK SERINC2 BATF3 GGH STEAP1 SH2D5 NEIL3 KIF20B ITPKA RAD51AP1 KIF18B PBK KIF2C CIP2A ARHGAP11A CENPE
TMEM158 NCAPG PARPBP INCENP NEDD1 RUMY3 RAN IL1RAPL1 KIF14 CBFB CDC20 DIAPH3 PSMD2 TK1 NEMP1 SAPCD2 TFDP1 CDK1 PPIA BUB1B SACK1D CCNA2 MKI67 SH2B3 TTK
CENPN TNNT1 RHNO1 PRC1 UBASH3B PA2G4 NDC80 H2AZ1 PMAIP1 IL37 NAP1L4P1 UHRF1 CDC25C KIF18A HROB TMEM71 MND1 MASTL NDE1 RUMY1 HERC4 TONSL CCDC18 NUP107 CDK17
ADK RUMY4 PIMREG C12orf75 MARCHF4 RAB35 DNAJC9 SGO2 LMNB2 CCNB1 AP1S1 ARHGAP29 SHCBP1 HYI KPNA2 EFHD2 G3BP1 PABIR2 ACTR3 MGLL TYMS SHMT2 CENPO RP11-114H23.3 C5orf34
PALM2AKAP2 IKBIP CPNE7 CLIC1 SPANXA1 SPANXA2 ABBA01000934.1 CAPZA1 AC093106.4 ESPL1 NPM1P9 WDR77 RFWD3 LA16C-13E4.3 RPL18AP7 ABC13-47488600E17.1 RRM2 SMC2 RDM1 VPS29 TRIM6 CENPU SAE1 OR51B5 SDC1
SNX7 EIF5A ARF6 FANCI ADORA2B C18orf54 PTTG1 DPP9 CKAP2 METAP1 TRAIP TRIP13 NRGN IGKV1OR-2 RP11-295P22.2 AOX1 POP1 COX7BP1 KPNB1 ATAD2 KIF11 OR51B4 ZWILCH GBX2 WDR4
SSR3 AC009238.8 FMNL3 RAP1B BNIP3P11 TXNRD1 PTPN11 GTF2H3 HASPIN MEAK7 RP11-121C6.4 RCC1 TUBA1C YARS2 POLQ CCNB2 MED10 RRS1 BRCA1 SMC4 BZW1 CST2 GCN1 LCE2A ULBP3
TUBA1B LRR1 KIF20A SLCO1B3 GINS1 CTD-2666L21.2 HDGF TXN WASHC4 DCLRE1B SPANXN3 SMURF2 CTB-75G16.1 KRTAP2-3 LCE3D SPANXN4 LTB4R2 SPANXD ATP5F1AP1 PCLAF NDOR1 CDC45 H2AX CKS1B NLRP10
TRIM14 NUF2 ADAMTS6 ASF1B MT2A DHFRP1 STIL AIDA TMEM270 AGPS M6PR KPRP TMEM44 CYP2C60P DENR EDEM1 RPL29P19 EME1 NEK2 RP11-195C7.3 UBE2I ARPC5L ATP8B1 IGKV1OR-3 LCE3A
SCN9A UBE2FP1 ARPC3P1 MAT1A MICB NAA50 REEP4 TOMM34 TMEM233 BIRC5 VSIG10 PHLDA1 AC093616.4 IL9RP3 SRGAP2D CKS2 MZT1 MAD2L1 AC098826.5 RAP1BP1 SLCO1B7 SLAMF7 STX2 FOSL1 FANCA
